Transcription factor: YBX1 (Y-box binding protein 1)
Species: Homo sapiens
Database: TransmiR v3, literature

Repressed microRNAs (1):
- hsa-mir-29b-2: PMID 26240386
